Organism: Candida parapsilosis CDC317
Source: Gene Ontology annotations
Aspect: molecular function
Evidence codes: ISM sequence model

Genes annotated directly (1):
- tR(CCG)1: enables, ISM PMID:9023104

GO term: CGG codon-amino acid adaptor activity
A triplet codon-amino acid adaptor activity that recognizes a CGG codon.
Identifier: GO:0033432
Parent terms: is a triplet codon-amino acid adaptor activity
